miRNA catabolic process
Homo sapiens, Harmonizome dataset GO Biological Process Annotations 2025

The chemical reactions and pathways resulting in the breakdown of miRNA, microRNA, a class of single-stranded RNA molecules of about 21-23 nucleotides in length, which regulates gene expression. (Gene Ontology, GO_0010587)

Link: http://amigo.geneontology.org/amigo/term/GO:0010587
Set type: biological process
Association: gene-biological process associations from curated gene annotations
Measurement: association by literature curation

Genes (11):
DIS3L2 ELOB ELOC LIN28A LIN28B PARN SND1 TENT4B TUT4 ZC3H12A ZSWIM8
